Disease: cerebellar atrophy, visual impairment, and psychomotor retardation
Species: Mus musculus
Database: Alliance of Genome Resources disease annotations
Description: A syndrome that is characterized by cerebellar atrophy, visual impairment and psychomotor retardation and that has material basis in homozygous mutation in the EMC1 gene on chromosome 1p36.
Identifier: DOID:0081276
Synonyms: CAVIPMR; EMC1-RELATED CONDITION; EMC1-RELATED DISORDER
Parent terms: is a autosomal recessive disease; is a syndrome; is a Vision Disorders; is a Psychomotor Disorders; is a primary cerebellar degeneration
Evidence codes: IEA electronic annotation

Associated genes (1):
- Emc1 (ER membrane protein complex subunit 1): implicated via orthology, IEA based on EMC1 (Dme), EMC1 (Hsa)
